GO term: cyclin-dependent protein kinase activity
Species: Danio rerio
Database: Gene Ontology annotations
Description: Cyclin-dependent catalysis of the phosphorylation of an amino acid residue in a protein, usually according to the reaction: a protein + ATP = a phosphoprotein + ADP.
Identifier: GO:0097472
Parent terms: is a protein kinase activity
Child terms with annotated genes: cyclin-dependent protein serine/threonine kinase activity (17)
Aspect: molecular function
Evidence codes: IEA electronic annotation

Genes annotated directly (1):
- cdk10 (cyclin dependent kinase 10): enables, IEA

Further genes annotated to more specific terms (16):
cdk13, cdk17, cdk21, cdk12, cdk15, cdk20, cdk8, cdkl1, cdk14, cdk4, cdk11b, cdk16, cdk18, cdk19, cdk9, cdk6
